# actin body

Organism: Candidozyma auris
Source: Gene Ontology annotations
Aspect: cellular component
Evidence codes: IEA electronic annotation

An amorphous cytoskeletal structure consisting of aggregated actin filaments and associated proteins (including fibrin and capping protein) in which there is little or no actin filament turnover. In yeast (S. pombe and S. cerevisiae) these are found only in quiescent cells and are thought to serve as a reserve store of actin.

Genes annotated directly (3):
- B9J08_001432: located in, IEA
- B9J08_002203: located in, IEA
- B9J08_001416: located in, IEA

Identifier: GO:0099079
Parent terms: is a cellular anatomical structure; part of actin cytoskeleton
